Relations of Homo sapiens IKZF2 in curated interaction databases, through Pathway Commons

IKZF2 interacts with APEX1 (BioGRID) [PMID 28986522]; AQP1 (IntAct/BioGRID) [PMID 25416956]; CBFB (BioGRID) [PMID 31253590]; CFTR (IntAct) [PMID 35156780]; CHD4 (BioGRID) [PMID 12015313]; CTBP1 (IntAct/BioGRID) [PMID 24722188]; CTBP2 (IntAct/BioGRID) [PMID 25416956]; H2BC18 (IntAct/BioGRID) [PMID 30021884]; HDAC1 (IntAct/BioGRID) [PMID 23752268]; HDAC2 (BioGRID) [PMID 12015313]; HDAC4 (BioGRID) [PMID 12943985]; HDAC5 (BioGRID) [PMID 12015313]; IKZF1 (IntAct/BioGRID/HPRD) [PMID 9560339, 28514442, 33961781, 35583604]; IKZF3 (BioGRID) [PMID 9560339, 35583604]; IKZF4 (HPRD) [PMID 10978333]; IKZF5 (IntAct/BioGRID/HPRD) [PMID 10978333, 28514442, 33961781]; LONRF1 (IntAct/BioGRID) [PMID 25416956]; MYC (IntAct) [PMID 21150319]; NFATC1 (BioGRID) [PMID 27637333]; NFATC2 (BioGRID) [PMID 27637333]; NOTCH1 (IntAct/BioGRID) [PMID 23022380]; SIN3A (BioGRID) [PMID 12015313]; SIN3B (BioGRID) [PMID 12015313]; TCEANC (IntAct/BioGRID) [PMID 32296183]; USP22 (BioGRID) [PMID 34339800].